microRNA set: regulation of rRNA processing (GO:2000232)
Species: Mus musculus
Database: miEAA, GO Annotations indirect mature

microRNAs (36):
- mmu-miR-706
- mmu-miR-322-5p
- mmu-miR-129-1-3p
- mmu-miR-804
- mmu-miR-665-3p
- mmu-miR-343
- mmu-miR-3470b
- mmu-miR-291a-3p
- mmu-miR-3087-3p
- mmu-miR-497a-5p
- mmu-miR-16-5p
- mmu-miR-1195
- mmu-miR-3102-3p
- mmu-miR-129-2-3p
- mmu-miR-5120
- mmu-miR-668-3p
- mmu-miR-24-3p
- mmu-miR-3058-5p
- mmu-miR-223-3p
- mmu-miR-15a-5p
- mmu-miR-295-3p
- mmu-miR-3082-5p
- mmu-miR-195a-5p
- mmu-miR-1907
- mmu-miR-709
- mmu-miR-294-3p
- mmu-miR-503-5p
- mmu-miR-302a-3p
- mmu-miR-759
- mmu-miR-3089-5p
- mmu-miR-3073a-5p
- mmu-miR-302b-3p
- mmu-miR-3060-3p
- mmu-miR-129-5p
- mmu-miR-15b-5p
- mmu-miR-302d-3p
